geroderma osteodysplasticum
Xenopus laevis, Alliance of Genome Resources disease annotations

A syndrome characterized by lax and wrinkled skin, progeroid features, hip dislocation, joint laxity, severe short stature/dwarfism, severe osteoporosis, vertebral abnormalities and spontaneous fractures, and developmental delay and mild intellectual deficit that has material basis in homozygous or compound heterozygous mutation in GORAB on 1q24.2.

Identifier: DOID:0111266
Synonyms: geroderma osteodysplastica; geroderma osteodysplastica hereditaria; gerodermia osteodysplastica; GO; GORAB-RELATED CONDITION; Walt Disney dwarfism
Parent terms: is a autosomal recessive disease; is a bone disease; is a syndrome; is a Genetic Skin Diseases; is a Dwarfism
Evidence codes: IEA electronic annotation

Associated genes (2):
- gorab.L (golgin, RAB6-interacting L homeolog): implicated via orthology, IEA based on GORAB (Hsa)
- gorab.S (golgin, RAB6-interacting S homeolog): implicated via orthology, IEA based on GORAB (Hsa)
